Organism: Homo sapiens
Source: Enrichr library Orphanet Augmented 2021
Set type: genes associated with a disease
Resource: http://www.orphadata.org/

Genes (102):
ABCC6P1 ABCG8 ACR AFM AGXT2 AHSG ALB AMBP AMHR2 ANGPTL8 APCS APOA2 APOA5 APOB APOC3 C3P1 C8A C8B CFHR2 CFHR4 CFHR5 CHRD CPN1 CYP2C8 DAO
DYTN EPO F10 F11 F13B F2 F7 F9 FAXDC2 FCN3 FGA FGB FGF21 FGG FGL1 FTCD GC GRB14 GSTA6P GYS2 HABP2 HAO1 HAO2 HGD HGFAC
HJV HPD HPN HPR HPX INHBC ITGA2B ITIH2 ITIH3 KARS1P2 KIF28P KNG1 LBP LPA MAOB MAT1A MBL2 MPL NAT8 NPC1L1 OIT3 PAH PCSK6 PKLR PON1
PRODH2 PRSS50 RBP4 RBPMS2 SERPINA11 SERPINA4 SERPINA7 SERPINC1 SLC17A1 SLC17A2 SLC22A10 SLC22A7 SLC25A47 SLC28A1 SLC2A2 SLC38A3 SPDYC THPO TNXA TPPP2 TTR UGT2B10 UGT2B27P UGT2B4 UROC1
VTN ZNF385B

Gene set: Congenital amegakaryocytic thrombocytopenia ORPHA:3319
